Organism: Drosophila melanogaster
Source: Alliance of Genome Resources curated wild-type expression

Genes expressed here (6):
- ap (apterous): (adult stage, immunohistochemistry) PMID:23783517
- ChAT (Choline acetyltransferase): (adult stage, in situ reporter) PMID:21120933
- DIP-epsilon (Dpr-interacting protein epsilon): (adult stage, in situ reporter) PMID:30467080
- DIP-zeta (Dpr-interacting protein zeta): (adult stage, in situ reporter) PMID:30467080
- ort (ora transientless): (adult stage, in situ reporter) PMID:23783517
- toy (twin of eyeless): (adult stage, immunohistochemistry) PMID:23783517

Structure: transmedullary Y neuron TmY10
Transmedullary Y neuron that terminates with bleb-type arborizations in lobula layers 5 and 6, and in lobula plate layer 1. It displays both fine and bleb-type arborizations in medulla layers M3, M6 and M8, but has only fine arborizations in medulla layer M4 and the serpentine layer. It is a cholinergic neuron (Varija Raghu et al., 2011).
Identifier: FBbt:00003828
Synonyms: TmY10
Parent terms: is a transmedullary Y neuron; is a adult cholinergic neuron
